GO term: mitochondrial fatty acid beta-oxidation multienzyme complex
Species: Canis lupus familiaris
Database: Gene Ontology annotations
Description: A multienzyme complex possessing three activities in two subunits (alpha and beta) that catalyzes three steps of the fatty acid beta-oxidation cycle within the mitochondrial matrix. The alpha subunit comprises the enoyl-CoA hydratase (ECH) and 3-hydroxyacyl-CoA dehydrogenase (HACD) activities, and the beta subunit contains the acetyl-CoA C-acyltransferase (KACT)/thiolase activity.
Identifier: GO:0016507
Parent terms: is a fatty acid beta-oxidation multienzyme complex; is a mitochondrial protein-containing complex; part of mitochondrial matrix
Aspect: cellular component
Evidence codes: IBA biological aspect of ancestor; IEA electronic annotation

Genes annotated directly (2):
- HADHA (hydroxyacyl-CoA dehydrogenase trifunctional multienzyme complex subunit alpha): part of, IEA; IBA
- LOC481043 (trifunctional enzyme subunit beta, mitochondrial-like): part of, IBA
